Organism: Homo sapiens
Source: Enrichr library BioPlex 2017
Set type: proteins that physically interact with the named protein or belong to its complex
Resource: http://bioplex.hms.harvard.edu/

Genes (12):
BBOX1, CA8, CACNG2, CHRNA3, IPPK, L3MBTL2, LPAR1, P2RY12, RAB29, TAFA4, TESPA1, ZNRF4

Gene list: ITPR2
